Gene set: QGP-1
Species: Homo sapiens
Database: Harmonizome dataset COSMIC Cell Line Gene Mutation Profiles
Description: Human pancreatic neuroendocrine tumor cell line. (BRENDA Tissue and Enzyme Source Ontology, BTO_0005500)
Set type: cell line
Association: gene-cell line associations by mutation of gene in cell line
Measurement: gene mutation by data aggregation

Genes (600):
PCDHB8, WDR90, TET1, SEC61A1, C1QTNF9, COQ9, DNAH11, CACNA1C, BTF3L4, MED23, TBXAS1, TRIM49, IFT122, CAPSL, NBPF10, ZNF711, TJP2, GBP5, OR51T1, PEX16, SKIC8, LRP1B, PDX1, MFN1, STARD8,
RTL3, PEX5, MED6, NT5C1B, ADAMTS7, DYSF, COL21A1, C1R, MUC16, CNTNAP3B, ABCA13, LEFTY2, NAV2, TKTL1, IGSF8, ZNF814, SCN5A, NR0B1, CMIP, CACNA1H, TMPRSS5, RYR1, RAB4B, SCN11A, ABI3BP,
CUBN, HSPG2, SETD2, TEKT2, HYDIN, SEMA4A, LCE3E, ABI3, MAP3K11, MGAM, MUC12, NEU2, SCN4A, WNK1, ITGA6, SPAG9, OR8K1, MIOX, SDK2, PSG8, SLK, CENPF, HTR2C, RAD51AP1, PEBP4,
MME, DHTKD1, SDCCAG8, PCLO, CD82, NEXMIF, IL6ST, DZANK1, FHIP2A, ZNF479, PSMB11, ESRRA, CCDC191, ADAMTS9, PCDHB18P, AQP7, NR4A2, CLEC17A, MYO10, LPA, KLF5, PCDHB7, TANC2, CCDC102B, NUP133,
APC, WDR87, SUPT5H, WDR25, RASGEF1C, VAV3, USH2A, LDLRAD1, DAAM1, COL24A1, MTUS1, OR2A7, ITGAV, PTPRC, TMPRSS11F, GRM6, CHD2, BTK, MYH7B, ERRFI1, HCLS1, CMA1, PCDHGA11, ZNF445, SMARCC2,
SLC2A10, AHNAK2, ANK3, TAL1, LRRC7, KCNA10, PDE3A, TTC29, GTPBP8, CDH22, KRAS, CTSD, GPR4, TGFBR3, SHD, ENAM, MEMO1, TMPRSS7, CLCN6, MYBPH, ZFP90, NPR3, ABCC11, PCK2, STRN4,
GAL, DNAH5, ANLN, CROCC, S100A11, CUL4A, RERE, RHOJ, CCDC134, H19, FLRT3, UNC93A, GORAB, RPL22L1, ALPK1, NEUROG2, ZER1, ZNF609, HOXA1, RBP3, BPI, SEC14L4, PTPRF, FOXN3, PLIN4,
GMPS, MICAL2, CCDC144A, DUSP15, FAM120B, STIM1, MUC4, TRIM51, OGFOD1, SPMIP8, PSD4, NSUN3, SV2C, ALDOB, PCDHB14, CCNB2, TRIM54, GGA2, ZNF326, MYO18B, IMPA2, N4BP3, PCDH11X, PDZRN4, HERC2,
INPP4A, DLEU2L, PCDHGA3, SETDB1, PNPLA2, TNK2, TMPRSS11A, PIGZ, CA9, LEUTX, TNFRSF12A, DUSP19, PROX2, FRG1BP, IFT57, FLG2, RIMS1, ATXN7L1, TNNI3K, FDXACB1, SSC5D, DPT, PCDHA4, ZNF839, ADAMTSL2,
MUM1, NAA38, SHKBP1, MRPS14, SAA2, F13B, POU2F2, HSF4, STARD3, EGFLAM, MYOF, CAPN5, RHBG, VIPR1, FGFBP3, AHR, BRD7, FRG1, MORC2, CMYA5, ALB, MTOR, TBC1D14, DENND4B, CLEC4D,
ZNF451, NLK, PRRT2, PDE1B, SLC30A1, MYBPC3, PTPRN, LRR1, FAM184B, TRAPPC8, TTLL13, CLSTN1, SLC26A6, TM4SF4, ADAR, SLC18A1, TPR, SPATA31D1, COPA, LARS1, NEB, MUC17, PADI1, ITPR3, ELN,
BIRC2, VENTX, NR1I3, ZFP30, LRRIQ1, PCDHGA2, PSAPL1, SSTR3, DOCK10, TOP3A, DHX37, ZNF770, GNAT2, ARHGAP30, LAMA4, HERC6, ZSCAN5B, TECPR2, STAB1, FGD2, BASP1, PADI4, CNTN3, VILL, FLG,
FAM171A2, RP1L1, PPP1R13L, HARBI1, VPS39, MCM10, ADCY7, GABRG1, SPARCL1, PKD1L1, HELZ2, ZCCHC8, HDHD3, SACS, HDAC7, OR2T2, UGP2, BCOR, EYA4, DECR2, TP53, ASIC2, SUPT7L, ASXL3, OR8J3,
SLC35D2, MAST4, FZD9, NDNF, CD1C, ADAM2, METTL13, LRFN5, LMX1A, PCDHG@, MAGEF1, PCMTD1, USP19, PARD3B, NPL, TSNARE1, CEMIP2, CACNA1A, TTN, ZNF467, DMRTA2, OR10H2, EYS, EFHC2, TBC1D9,
TCEA2, CLGN, TLR3, FUT5, EPHA2, TG, SYTL2, TRPV6, SLC27A3, OVCH1, MYO1D, RNASEH2A, ZNF841, SPHK1, IL1RAP, NPFFR2, ANKRD52, ARHGEF16, CCDC7, DHCR24, UBR2, NR5A2, CAMK1D, MED24, TRAK1,
ALK, NEURL4, TSKU, MAP2, SLC5A9, ADAMTS20, AURKAIP1, ALG9, SWT1, CAPN1, LRRN1, USP34, SYCP2, CAP1, OAZ1, WDR17, LAMC2, MYEOV, TRDN, OR5K1, ADAMTS6, NRAP, TLR2, FAM171A1, SYF2,
ABCC9, MYO15A, SHLD2, AOX1, MTHFS, PSTK, TLX3, TMEM232, ZNF343, HAS1, MYLK, CIRSR, XAB2, CFAP46, DCSTAMP, TPTE2, GALE, ASPH, SEMA3G, CNOT12, GPR152, FCMR, NWD2, BSND, ZNF175,
ACOT7, TAF1B, SLC22A7, KHSRP, ABCB5, PLXNA2, OASL, DYNC2I2, RPL22, TNRC18, LAMA3, IRAG1, EXOC6, PPP2R5B, SUSD4, AKR1C1, COL8A1, MRGPRE, USP35, DNAH8, PLXNA4, CCSER1, MCU, IRAK2, TBKBP1,
KIR2DS4, HEBP1, DLGAP2, OBSCN, ZSCAN29, HDHD5, MCM8, IL5RA, PAX5, IQSEC1, TRPC3, AFF2, MYO3A, PCDHGB7, SLC6A7, HSPA6, ZFP69, AQR, SEC24A, ELFN2, ANAPC5, ABCA1, RAB11FIP1, KRT6A, PRKCD,
BFSP1, KTN1, FAM149A, NUP62CL, LARS2, SEMA6A, PCYOX1, BOD1L1, MYLK3, PLA2G4D, ATM, HLA-C, FOXM1, PCDHA12, TBC1D2B, SPEG, RIC3, FMN1, ZNF792, PCDHB15, ADAM11, PALM2AKAP2, UNC13C, CPZ, KPNA3,
PADI3, LYST, OR13F1, TMEM156, CEP350, TRNT1, UBE4B, TCF7L2, SFMBT2, SHANK1, RGS11, CD163, DNAH14, CAPN8, KLHL40, VPS13D, PCDHB11, HMCN1, PTCH2, ZNF804B, ENC1, DHCR7, PEX12, OR4N4, TET2,
CHUK, KLRC3, ZNF831, STAC, TRIM6, VWF, SCUBE3, ZNF850, INPP5F, ERO1A, FBLN7, ZNF608, SPART, PEPD, ZMYM1, REPS1, KRTAP5-4, COL2A1, KMT2C, BRD4, LAPTM4B, ADD3, SPATA31D4, OBSL1, ARHGAP21,
CDC23, TPSD1, RNF186, ZEB2, GPR149, KRTAP19-8, RDH8, ATP2C2, MOCOS, RELB, NUP50, GYPE, TOX4, ESR2, TTPAL, PKP2, OPN1MW, OR13C2, PIWIL3, DPYD, ERCC2, DHX16, OPA1, PDIA6, GSDMA,
LAMA5, ZNF786, SLITRK5, COQ2, LCT, PKHD1L1, WWC3, TMEM65, MMP19, SLF2, ASCC3, PPOX, OR51B5, ENPP1, NLGN1, ADGRA3, PPP1CB, ZNF318, FKBP5, VPS13C, PLAU, SMARCA4, GNL2, OTUD4, ENTREP3
